Organism: Homo sapiens
Source: ChEA3 tissue library, heart
Content: genes co-expressed with the factor in samples of this tissue

Co-expressed genes (300):
RP1-261G23.4, VN1R93P, SPIC, TRAV25, KATNBL1P5, FTHL18P, BNIP3P29, RP11-455B2.9, RP11-775B15.3, PRAMENP, AC006116.14, SUMO2P18, HAO1, RP11-386I14.2, RP11-357E16.1, BNIP3P34, RP11-311D14.1, OR10V1, CTSLP4, ASIC5, SPATS1, MTCO1P5, RP11-63K6.5, RP11-626A5.2, AP000445.1,
CYCSP5, CTD-2139B15.1, RP11-611O2.2, CTC-436P18.5, OR14L1, RP11-787D11.1, RP11-395E19.4, COX6CP8, RP11-633G11.1, RP11-21C4.4, AC006466.5, MTND5P24, DUSP5P2, OR51AB1P, OR7E31P, CTB-60E11.11, IGHV3OR16-16, TOPAZ1, LRRC3C, RP11-411B10.5, OR8B10P, AC005336.4, LINC03043, AMMECR1LP1, RP11-1217F2.9,
MTND4P4, CHEK2P4, OR6C70, IGHV3-16, VN1R87P, AC092013.1, BNIP3P23, TRIML1, RP11-478H16.1, BCRP8, IGLV3-12, TRBV4-1, CHCHD2P3, TRBV6-2, DUTP8, ZNF72BP, CHCHD3P3, OR4A12P, RP11-126O22.4, RP11-432M8.13, TRAJ56, TRAV13-2, RP11-12A20.8, BORCS8P1, OTP,
OR2L9P, TRPC6P1, RP11-15H20.2, RP11-75A9.1, RP11-368P15.1, RP11-486M3.2, OR7E110P, E2F6P3, CCDC70, IGHV3-41, COX6A1P3, IFNNP, OR6K3, TSHB, RP11-378I6.3, RP11-59D5__B.3, TRAJ40, FCRL4, RP11-710E1.1, OR13G1, RPL32P35, RPL23AP56, RP3-352A20.1, COX6CP11, RP11-445P19.2,
CFL1P8, IGLVI-70, AC092580.1, TRAJ55, RP3-461F17.1, RP11-279E1.1, KB-1410C5.1, OR6N1, RP11-12D24.6, RP11-632K21.7, IGHV3-63, TLR12P, AC119403.1, AL355480.1, RP11-457D20.2, COX6CP12, AC138472.4, RP11-466G12.3, ELOCP2, RPS15AP27, RP11-332P22.2, RSL24D1P4, RP11-241K18.2, IGKV2D-36, RP11-492L8.1,
IFNA5, RP3-388N15.2, USP12PY, CTD-2151L9.2, CTD-2272G21.1, SSU72L2, UQCRBP3, RP1-249C1.1, IFNWP15, CT45A1, CTD-2151A2.2, RP11-244K5.7, RP11-108K3.5, DNM1P32, HOMER2P2, RP11-568G20.2, CYP3A52P, HMGN2P34, RP11-421N8.1, AC090283.3, TRAJ4, AL672296.1, MOCS1P1, RP11-365H23.1, HMGB3P26,
RP4-743O11.1, RPL17P1, AC123900.2, MTATP6P9, AC141272.1, TAS2R8, RP11-583F24.7, RP11-1166P10.6, MTND2P11, OR7E155P, AC007559.1, RP11-402P6.6, TRAJ6, RP3-339A18.3, OR13C1P, OR2V1, IGKV1D-42, BRD7P6, AC009237.5, RP3-495O10.1, VN1R90P, OR14A16, IFNA22P, IGHV1OR15-3, UBE2DNL,
OR5AK3P, RPL9P33, RP3-389A20.2, HMGN1P16, TRAJ24, SNURFL, TRAJ60, RPL38P1, FMO7P, OR2L8, RPL18AP14, MTND1P24, IGLV2-5, CHCHD2P5, MTND5P5, TRAJ42, CCNT2P1, RARRES2P11, RP11-659P15.2, PRNT, FGFR3P1, RP11-517B11.6, RPL7AP72, GPR33, IGKV5-2,
GPR32P1, RP11-589N15.1, NANOGP3, CFAP53P1, OR2X1P, DYNLL1P6, TUBB3P2, VPS25P1, RP11-435P24.2, RP11-45H22.2, RP11-172C16.5, COX6CP2, MTND5P6, RP11-399E6.2, PGBD3, RP11-446P9.1, RAD1P1, AC007881.4, PRY, FABP3P2, TRAJ34, IGHV1OR15-9, KATNBL1P2, NLRP9P1, AC007557.5,
HNRNPH3P1, SPATA31D1, RP11-44N12.4, TRAJ22, RBMY2UP, CDK2AP2P3, MTCYBP24, RP11-662I13.1, RP11-143N13.3, PRG3, RP11-467N20.11, TRAV29DV5, MEAF6P1, LL0XNC01-220B11.1, PRPS1L1, OR52B4, RP11-701B6.1, TMEM244, MAGEC1, IGHVIII-44, MTCO1P21, AC072061.2, RP11-385M4.2, RP11-551G24.3, RP11-681L4.1,
C2orf69P1, SNRPCP20, RP11-511P7.4, RBM48P1, RP11-65J3.6, RP11-127H13.1, RP11-104D21.1, RP11-674E16.1, RP11-613F22.7, RP11-126M14.1, RP11-72I8.2, SFPQP1, RP4-608O15.3, RP11-335L23.2, RP11-678G14.6, OFD1P18Y, NARS1P2, RP11-367O10.1, RP11-116B13.1, RP11-536C10.13, TRAJ46, ETF1P3, AC006262.11, RPSAP64, RP11-29B11.5,
SUMO2P2, CNOT7P2, HNRNPKP5, OR7E83P, CTD-3187F8.6, LPCAT2BP, CTD-2547E10.5, ARSFP1, VCX2, AC009310.1, MTND4LP22, RP11-61F5.1, RP11-790J24.2, WFDC6, CTD-2015B23.2, RP1-127L4.10, RP11-191L9.5, ELOCP17, TRBV15, RP11-404F10.6, AC068831.17, RP4-657M3.2, GSTA8P, RPP40P2, MTCO1P35

Transcription factor: POU1F1 (POU class 1 homeobox 1)
